Transcription factor: MAZ (MYC associated zinc finger protein) (part 3 of 5)
Species: Homo sapiens
Database: TFLink, small- and large-scale evidence

Targets, continued:
FOLR1, DKFZp313A047, DUXB, PPP2CA, ZFP62, SETBP1, ARFGEF2, TTC9, RBMX2, RAP1B, SCUBE1, SNRPB2, DAPK3, NDUFB9, TGIF1, THAP9, B4GALT3, PLD6, CCDC142, B4GALNT4, LGALS12, RAMAC, TOR1A, AMER1, PPP1R15B,
HHIPL2, MLX, ACTG2, BIK, FAM174A, NARS1, HELLS, TNNT2, KLC2, MAT2A, MFSD11, KRT23, PDE5A, BMP8B, LRRK2, METRN, TBC1D2, STRBP, MAPK8IP3, ZNF483, AP4E1, SEC23A, EIF4B, ERCC5, PKNOX2,
NFKBIB, AMACR, NUDCD1, KDM3B, CFL2, UBXN2A, TMOD2, CLEC9A, ZWINT, ACAP3, CLCC1, AKIRIN2, PSME1, SF3B1, MR1, NCKIPSD, LYSMD3, KLHL24, MST1, ANG, RDH5, DBT, RELT, UBALD2, ALG1L1P,
SENP5, TGFBR3, VEGFB, GPATCH11, DVL3, ARL1, TMEM231, WDR49, TRIP12, MAN2A1, GNG11, CRYBG3, DIPK1B, H6PD, TMEM120B, FAM174B, IRF7, SMARCD2, RHOF, PDE8A, TRIM25, ESF1, ALKBH4, CLASP2, NEK8,
CASP9, NCOA4, MEDAG, KLHDC10, NPM3, ASIC4, NMBR, FAM162B, TRAV6, TXNRD2, TTC32, LIN37, RFC1, RAB13, MID1IP1, KLF6, PPP1R10, PYGB, GTF2B, HENMT1, CALY, STARD9, NEFM, SOCS3, CLSPN,
THAP8, XKR5, ACTR1B, RNGTT, CYP4V2, HACL1, BLM, CFAP97D1, CHEK1, RBM11, THAP6, ZNHIT2, HSPB1, SCIN, PGP, IFT80, PNMA1, MAP3K4, PTP4A1, FKBP1B, IGFBP1, HES4, PPP1R14A, SERAC1, DSCAM,
FAM3C, CCDC12, PRKCSH, SLC7A6, KIFBP, MAPKAPK2, RBMS2, SGO2, CELF6, MDGA1, ASTN2, HSBP1, DCSTAMP, IRX2, KDM1A, RNPC3, APPBP2, INPP5B, NME9, BRMS1L, ERF, ALK, SELENOO, CES1, PKP3,
SLC35D1, PDZD4, RANGRF, ADAM22, SERPINB6, AGT, ALPK2, ALX1, NDUFA10, ZBTB26, NT5C1A, ARMH3, ALG12, ISCA2, PRPF40A, CD99L2, LAYN, RIPPLY2, ARL4A, C6orf136, NDUFB2, CALU, RALGDS, OSCP1, BACE2,
LMTK3, RNF125, SYT15, CEP350, PROCR, SHANK3, ZNF704, ZNF786, RAP2B, RPL6, MGAT4B, DISP1, PACSIN2, TMEM170B, METTL26, FBXO2, RIGI, ABT1, BRD10, LYRM7, SYCE3, IGLV3-25, TTC7A, EIF2B3, SCAF4,
EPB42, MICAL1, TAS2R1, TXLNB, SEC16B, DPCD, KLHL5, TIMM9, SPO11, FAM32A, MEX3A, MAP1LC3C, LASP1NB, ZZEF1, STAT3, RPL18, TAMALIN, SYCP1, BACH2, LTBP3, RPL9, ALOX12B, STEAP1B, BLNK, ZSWIM5,
PLEKHA3, BASP1, ZMYND12, PDK1, BTBD6, CCDC157, HINT1, SSBP1, CYTH1, BLVRA, CYP2C18, CCDC33, LIPG, UBN1, ETV7, SMAD4, KREMEN1, NMD3, CDC14B, PUM3, HMGXB3, ZCCHC17, SLIRP-OT1, MIPEP, MPST,
GTF3C3, AIDA, IGSF11, ZG16B, CFAP263, TLCD2, PXDN, MARVELD2, MEF2C, TMEM243, RFX5, HMSD, RICTOR, RTL6, RAB11FIP2, NDUFAF5, BBS1, YDJC, ZBTB32, ZNF287, SLC52A3, HCRTR1, GPM6B, BRD3OS, PGK1,
SMOC2, CEBPE, PTBP1, PPFIBP1, PRRC2B, BABAM1, ZNF680, HPCAL1, TMEM167B, TMEM233, ZNF500, TUBA8, NUMBL, NMNAT2, DR1, ATRN, PCK1, KIAA0586, IPMK, PFKFB2, N4BP2L1, FMO4, SLFN5, RBSN, FAM114A2,
HADHA, GPC5, TRAPPC10, FST, EI24, RECQL4, PLCB4, CEP57, B4GALT5, NKAIN2, COLGALT2, MIS18A, ELL3, FUT8, GDF3, HOOK2, RPP25, CCDC40, MAMDC4, KRT81, RRP12, LSS, DMXL2, FBXO47, SOX21,
CERK, MTX1, ABAT, VPS53, DNAJC7, NKX2-1, CACYBP, FOXK2, FLRT3, SH2D6, ZNF766, MCAM, B4GALT7, RNF144B, TUBB4B, LMAN1L, POMK, TUSC3, COL4A1, AAMP, BCL2L13, SGO1, HDIP1, MCUR1, WAPL,
TOX2, MPZL1, DCTN2, HTR1A, RAB3IP, GASK1A, SPDL1, TUT1, GNG2, UNC45A, VTA1, GRK4, TRGV5, LAGE3, BRPF3, SPART, DNAJA4, ASGR1, POGK, FANK1, ZNF236, SLC25A3, TANC1, ZNF865, ANXA8,
RPN2, LARGE1, CSRNP2, ROR1, MYH9, ZNF586, TGFBR3L, DBI, CDK6, KIF4A, ARPP21, TRAF3, FSIP1, TMEM164, IQSEC2, MAS1L, LTBP4, FEZ1, ZNF778, EN2, SHPK, IER5, NTF4, TSPYL2, TMBIM4,
SEMA6A, ZBTB21, MAGIX, CYP2A7, KRT18, LARS2, PLP2, GUCY1B1, DHX57, GEMIN4, OXCT1, TNK2, ZFAND5, DTD2, TM7SF2, ABHD10, PITPNC1, SLC25A29, FOXL2, RB1CC1, NEDD4, TMEM98, TP53INP2, MYO18A, HOXC10,
MRPL30, C1GALT1C1, TBCC, MGAT2, SPATS2L, FGF11, SLC7A1, MRPL3, MMP17, CDC42BPB, FAT2, NIPA2, LRR1, KCNK3, RTL9, SIPA1L3, CSRNP1, NOL8, GATAD1, DAPK1, C19orf67, SCAMP2, TINF2, CHRNA6, VASP,
CXCR3, RBPJ, ILF2, CCDC175, FXYD6, TENT2, TSKU, PAAT, POP7, SPSB2, DNM1L, RASA3, HIF1AN, CLDN18, OLFM1, SMIM14, FAM53A, OS9, ACVR2B, CCDC137, CHRM1, RTF1, BNIP3L, ECRG4, MAK16,
FNBP1, LRIF1, RARRES1, PMAIP1, NIP7, PRIMA1, SCYL2, PRKAG1, MTUS1, DGCR8, KLHL29, DTX1, SPATA2L, MTMR4, IL1RAP, DSEL, PRKN, HEXIM1, RO60, ADGRG1, PSMA1, SYNPO2L, CCDC112, ENTPD3, SIKE1,
CYB5B, MYOM3, AKR1B1, H2AC25, GHRL, ZSCAN12, BCAS4, ETV6, PAK3, LPAR2, AVPR1A, H2BC11, SNRPF, NPEPPS, GJC1, NTRK1, MRRF, OFCC1, GNAI1, RAB31, TENT5D, IQCC, RUFY4, SPEF1, CFAP144,
AFF3, NCR3, OR2S2, CNIH1, LYZL4, MSL3, OTOG, NSFL1C, TIMM21, CFAP92, NFIL3, WDR46, PIM1, CDHR1, EPS8L2, POLR2H, UBE2H, ZBTB4, SIX6, MED13, IGKV1-6, CELF4, PTAFR, DEGS1, GPC3,
ANK2, INAVA, MROH2A, SOAT1, FAM241A, SPRING, C4orf33, GAMT, SRP54, GBE1, TNPO3, EDNRB, NUDT16L1, CXCR4, ZNF567, IGLV2-11, DSC3, IDI1, ITM2A, MFSD12, SMIM10L2A, IFT25, BEND5, PGBD5, TBC1D10C,
SORBS2, RPSA, UTS2, CCNH, MED6, FAM3A, DCAF7, SLC35F5, LYRM2, MPZL3, ZNF532, AEN, LIF, ARL8A, MYCN, KCNH4, KRABD3, NUP133, GFI1, CGB7, PPP2R3A, DCT, MIGA2, NLRP1, PSMB6,
EVI5, GOLPH3, THYN1, PLTP, PITPNB, ZNF497, MAFG, NAV1, EIF3B, RPS6KA4, PCNP, ZCCHC18, DPP3, SPIN4, MAK, LPCAT4, DSTN, ARHGEF10L, IFIH1, XPO4, SULT1A2, ANKRD18B, A2ML1, CAMSAP1, NFE2,
RTL10, CDH26, OAZ3, PRKCD, MYO1F, FYB2, PSMB10, HEATR5B, CYSRT1, RPL13A, DEPP1, FXYD5, ADK, ATPAF1, TBX10, TWSG1, PPM1H, NR5A1, GOLM1, TMEM14C, SLC45A2, CYB561D1, ZNF320, UGCG, UBQLN4,
TMEM101, KNTC1, USP30, BIVM-ERCC5, FLT3LG, ARSD, RALGAPB, KANSL1L, SMUG1, MAFF, FABP6, TTC23, EFHC2, GOLGA5, RASL11B, RPL17, COXFA4, SPIDR, MSMP, TAF3, GATA5, SSB, SCGB1D1, ARPC2, MFN1,
CTIF, SHPRH, MAST2, TUBE1, DDX5, ARHGAP40, CCDC152, SLC17A5, TRAPPC14, LFNG, C15orf62, DHRS4, ZDHHC20, SERTAD3, SERPINA4, USP12, OTUD3, ARHGAP20, CRYBA4, LZTS3, TOMM40, SNX16, TMEM242, WNT1, NAIF1,
CITED2, GPAT4, URI1, TLR2, TBX21, CCDC190, CD55, CYP2A6, GGT5, SENP7, NIBAN3, MSL1, ITGAE, TMEM240, DCHS2, COA4, ATP5ME, TOR1AIP2, C1orf174, HECTD1, SYN2, PPP1R36, CHD9, TIMP4, NKTR,
SNX5, AKT1S1, BLOC1S1, SLC45A1, TDP1, SH3GL3, ANKRD33B, PTPRZ1, EFNA4, FXYD2, DERL3, TRABD2B, PLPPR5, ADAMTS12, IQCN, CCL23, PALS2, DCLK3, ZNF565, PSMD2, IRX5, LINC02693, DES, CFAP65, ERCC6L2,
ST6GALNAC3, POMP, PYGO2, CUL3, HMGA1, ABHD18, HELZ, TRAJ46, ELF5, NTAN1, FKBP14, PTF1A, TFIP11, CRLF1, LIMD2, AIMP1, TGM3, ZFP69, COL6A2, FIGNL1, CLIC5, LOX, ZNF215, GAS2, CREB3L2,
YRDC, ZNF518A, PSMA3, SCT, LITAF, TRA2A, JDP2, FLOT2, PITPNM3, PIGBOS1, SRSF11, LDHD, HYI, RAI1, CCNL2, SETX, FIGNL2, DNPEP, RBM12, RASGRP3, APOL6, PADI1, L3MBTL2, ADAM11, TPSAB1,
EPHA3, SYT2, CPE, EIF4EBP3, CLINT1, COA7, ITGAX, SLC25A19, TMEM97, NAPB, CORO1C, FRMD3, ECEL1, COX5A, PPIH, MOCS3, LCN1, MYT1, FZR1, CATSPER3, CACNG7, ZNF41, SAA1, ST8SIA5, TBX3,
SCARB1, TIGD4, TRPV4, VSTM2L, ZNF281, C9orf72, CYFIP2, KCTD5, QPCT, SMARCA1, TXN, BFAR, PSMC5, ZSCAN29, PTS, AQP6, BLTP3B, HTR3A, ANAPC5, CXCL2, ARL6IP5, KIZ, SSR2, SKI, IL4R,
HTATSF1, SLC50A1, FAM178B, LHX8, TOM1L2, TGIF2-RAB5IF, DDX19A, CPT2, MANSC1, VPS37A, GHSR, STK33, MAST4, TMEM269, SLC30A9, CSDC2, TJP1, TMEM238, EIF1, HBZ, IL17REL, THBS1, PANK2, PSG4, CFAP36,
PRSS22, ASPNAT, CFAP74, UBE2E3, INSIG2, FBXW4, TMEM70, LGI1, SF3B4, SYNCRIP, H2AC4, TEX15, TYW5, HTRA2, PPP1R35, GTF2I, CHDH, TTLL5, SLC25A40, RAB2A, PGAM1, BLOC1S2, UBE2Z, TLK2, TMEM132B,
ZNF625-ZNF20, RBM15, NME2, FKBP15, CYP2U1, GON7, SYTL2, BORCS7-ASMT, DIP2B, NABP1, TMEM265, IQSEC3, DZIP3, NUP98, BTF3, XRN1, HNRNPH2, ATOSA, RNF40, RNF220, FOXA2, BCL6, PPP6R1, MBNL3, RHBG,
THTPA, PARD6B, LAMA1, LRRC9, ANKS1B, PSTPIP2, CFAP69, DNAAF19, ZBTB41, BTN3A1, TMEM131, PPHLN1, CLEC4E, BEND3, METAP1D, ZBTB3, GNL2, DAND5, PARP1, SLC9B1, COX5B, FSD1, TENT4B, GABBR1, ACAD9,
MC1R, ZNF189, UNC5B, PDP2, ZFAND3, TRPM3, DBF4, SYT5, IL20, WDR25, CENPS, LAMC2, MEGF9, BAZ1B, PIGG, MGA, DTNB, RPS6KA3, PRDX5, NEK6, RPA1, CRB1, SMC1A, FMR1, SUPT3H,
PDLIM3, LMAN2L, BOLA3, ZNF804B, WWOX, RELCH, UFSP2, DNASE1, NT5M, SPICE1, PRR7, CIMIP5, RAB34, PATL1, CDC42SE2, GARNL3, PDHB, TVP23A, QPRT, TMTC3, NGEF, SHBG, BID, NAA11, PARD6G,
SLC22A17, GPR33, SLC17A7, SUSD3, CBY1, CD70, RIOK2, FREM1, VIM, ZNF28, NEUROD1, MYO5A, IWS1, HSPA4L, RPL13, RNF114, KCNQ5, NONO, RGS8, NCAPD3, MYO15B, FSTL3, STRADA, HELT, CSF2RB,
STON1, EXOSC9, ZNF117, TMEM138, ZNF432, EGFLAM, MYH10, VASH1, MCRS1, UBE2V2, TTC22, SPN, RPAP2, RAB28, RNPEPL1, ASPM, GDPGP1, PUM2, ITIH3, TRPV6, UBA1, SS18, TLCD4, TSPYL1, GFPT1,
SLC25A46, MORC3, PDIA4, GOLT1B, MEF2D, REX1BD, NTM, SPC24, DUOX1, PPARGC1B, SFMBT1, PRR36, SHH, AXDND1, UTP15, TNFRSF1A, RPLP1, C1GALT1C1L, NFIX, PMP22, NFE2L3, RUFY2, TRPC3, VXN, RBM4B,
VGLL3, ARMC1, PPP3CA, IL2RB, EP400, PARP2, CNTD1, EVPL, SLC40A1, CTU2, ASMTL, COXFA4L3, ATP6V1F, HECTD4, WNT10A, CBX7, UACA, RUBCNL, IGHV1-24, INTS1, SLC12A1, DMKN, AFAP1, DMBX1, RUNX1,
ZNF346, GANAB, PKP2, MCL1, TCP1, VPS13C, ZNF703, PPARGC1A, RNF6, NFKB1, S1PR5, H2BC21, GALNT12, ERO1A, SLC25A13, IFITM10, CAPNS1, SKP1, CCDC30, ZNF429, TNNC2, CERS1, RIBC1, GOLGA4, CCDC121,
SPMIP8, MAIP1, SOX11, ASXL2, ADM2, TENT5B, NBPF26, LRFN5, RBFA, POLR1D, CXorf65, GAL3ST2, LAMB1, FGF13, ACVR1B, SUCLG1, ZNF444, ZDHHC18, FGF5, TMPRSS4, TRIM38, COLQ, ALKBH7, CFP, ZDHHC8,
CAMK2N2, LMAN2, ZMYND11, INO80B-WBP1, DLG2, FUT4, SCNM1, LDAH, CCDC160, SHC2, NFIB, ABI2, WDR26, CCSER1, WNT5B, EMILIN2, USB1, GLI1, AKAP19, CEP131, MSX2, SMAD2, GFRA2, MYO9A, ALAS1,
RGP1, FAM182B, FUBP1, GABRA5, OR1K1, PDCD4, LRRC38, BRD9, IFT70A, TMEM183A, MAD2L1BP, CLMN, CFAP299, ZC3H12D, ERAP1, ATP2C1, ZNF599, B4GALT4, CELF1, KLK1, ZNF430, FAM218A, CBARP, COL8A2, TCIRG1,
BRME1, FAT4, TRIM62, USP40, ZSWIM9, MON1B, CLEC11A, CKMT2, MROH1, LHFPL6, BFSP2, NETO2, POFUT2, ZNF699, PI4K2A, DEPDC5, GFI1B, TMEM38B, PABPC1L, FAM8A1, TRIM67, CNOT1, GPAM, DVL1, SDCBP,
B4GALNT3, C1QBP, FAM3B, SNTB2, ABHD8, TRMT61B, TMEM130, ETF1, PUS10, SIRT2, CA6, APLN, CDH3, METTL4, GABARAPL2, SIRAL2, PKN1, SLC5A1, HDAC4, IAPP, ETHE1, ENO2, MEX3C, SPACDR, DPY19L4,
HRH4, OR7G2, RUVBL1, DTL, NEK5, CREB3L4, IRAK2, BICRAL, GAA, ETFBKMT, PIK3AP1, ACOT11, CECR2, RAX2, TPR, KANSL3, NR2F6, DHODH, AHCY, FAM220A, WNT11, POLR2K, OSTC, TRMO, NFS1,
COL23A1, STX7, GMPPA, GLIPR1, SLAIN2, LYPD6B, CALD1, CDK12, KRTAP2-1, SRGN, SKOR2, CBX3, SLC25A37, VAT1, POLH, IL4I1, MGAT4A, CDCA7, ARHGAP10, GTPBP4, FAABTP, AVL9, TMEM275, STAU2, COMMD3-BMI1,
RLIM, PAN2, RAPGEF3, SH3TC2, ID3, KIFC3, HERC3, CRISPLD2, FLAD1, STK38, TAPT1, SFXN5, RPL36, CALHM6, RANBP1, SECISBP2L, REEP6, SPINK2, MBD3L1, PCOLCE, MLEC, FZD4, CLEC2L, ATP5MG, MCM3,
CSF1, IGLV3-21, ITGA3, CDKL2, ZSWIM1, DCUN1D5, EML4, CNNM2, RTN4RL1, SHCBP1, STX2, UTP18, SPMIP3, SLC38A4, RBFOX1, MBOAT7, TPM1, SHCBP1L, BAIAP2L2, DHDH, TAF5, FGD4, WBP1, AKT3, THG1L,
TRMT44, ATG16L1, TFF3, AMN1, BPNT1, CLCN3, CSTB, LEO1, ALG10B, AK9, MYLIP, ESCO2, CPLX1, SLC19A3, GABRD, LDB3, HECW2, ATF6, ZNF253, KGD4, RALA, TXNL1, WHRN, UBE3A, SSRP1,
YJU2, VMA22, CCDC70, UBALD1, THY1, LSG1, MTHFS, SLC34A3, RAB12, MESP2, XPNPEP1, RFNG, SERINC4, PDPR, LAPTM4B, EXOC3L2, GLRX2, USP46, DDX42, MFSD1, DGKK, TAF4, ZNF264, URB1, TRMT61A,
PPM1F, SH3BGRL3, USP15, MTFR1, NLRC5, D2HGDH, LSM5, MTCH1, NBPF15, DUT, SNAPC5, DUSP5, ERFE, BRINP3, FAM162A, ADAM19, GLTP, ANKS3, F8, NUDT12, NOS1AP, ARMCX4, GREB1, MTERF1, ZNF593,
PPP1R3C, POLRMT, EIPR1, MRFAP1L1, STRN4, ATRX, PTPRF, SPATS2, CARMIL1, INSM2, TARS2, ASB1, MICALL1, PPTC7, STX16-NPEPL1, CFAP96, GPR161, SLC39A3, RAMP1, FUZ, CDS2, SPATA24, HTRA1, GPX3, CNNM3,
PSMB1, GMPR, MYDGF, GALNT1, ISCU, NREP, DAD1, RPIA, KATNAL2, IFITM3, AK4, SYT10, LCE6A, PACSIN1, PXDC1, BAP1, ZFYVE1, OPRL1, HSF2BP, GIN1, NUP153, PIGZ, RSBN1L, IGF1R, SNTA1,
ABCA8, TENM4, TSLIG3A, GATB, CHST1, ZBTB20, USP21, CATSPER4, DACT1, THBS2, USP50, CHP1, CELF5, NRIP1, PTPRA, CDK5, IFI27L1, PODXL2, SPATA17, RP1L1, TNFAIP3, ZNF81, ZC3H15, COP1, CASKIN1,
FAAP100, FBLL1, SMIM29, PIGK, SUB1, LMNTD2, POLDIP3, YOD1, CD226, NRIP2, YAE1, RMDN1, CETN2, THOP1, RBM42, CCL27, ZUP1, MMP16, TSGA10, OGFOD2, CLEC2D, REEP5, MIDN, ZNF222, TSPAN13,
TACR3, PSMG4, CLPSL2, NOL4L, CCDC191, PHACTR3, PHYHIPL, EXD1, SDF2, ARL3, KMT5A, SNAI1, NCF4, PPIP5K2, PELP1, UGT3A2, BOLA1, BAZ2B, PPP2R5D, IFT38, ZFHX3, ARMC3, LYAR, RTN4IP1, ARHGAP28,
CD58, LOC102724159, ICAM1, ALDH18A1, TMEM179B, ACBD5, SIX1, THSD7A, ECHS1, LRRC4B, ZIC2, VRK2, MUC4, BPI, COASY, PCDH15, RPS19, RBM22, TMEM230, SNX27, GPANK1, MYL6, EME2, ZC3HAV1L, TOR1AIP1,
NOP16, DOHH, WASHC5, CCSAP, CGREF1, PCGF1, ANKRD29, TTC21B, MKS1, ZNF688, HNRNPF, GJA3, ESAM, GARS1, SEC22B, DAPL1, LRRC46, PVR, PRMT7, CENPK, DOCK1, ANKH, CCDC22, SPRY1, RRP7A,
TMEM65, PRICKLE2, COL18A1, IL10RB, ZBED2, GLUD2, BCL6B, SERBP1, H2AJ, SDHAF2, BARX1, ARPC4-TTLL3, AMZ1, C20orf204, TLL2, PRMT2IP, SYNE4, UBA6, DAAM2, MANEAL, CCDC174, IGLV3-10, PTCH2, MCHR2, RAB29,
CFDP1, NMRK2, IGKV1OR2-108, MYMX, ZNF827, MCAT, CFAP73, NIPSNAP3B, NUDT16, PYDC2, CPQ, GPR148, RPL39L, ZNF7, FAAP20, ADGRA1, WBP2, EPB41L4A, SFTPA2, STK36, NPC1L1, PJA2, TRPM7, IGLV9-49, CISD1,
CWC15, ZBTB6, ADCYAP1, GPNMB, SPAG5, PHF6, TGM4, TUBGCP3, CDHR3, UBE2J1, FRA10AC1, RPF1, MAPK8, RASA4B, TMEM186, DYRK1B, ALG9, SMPD1, NBPF1, PSEN1, LNX2, TEX11, CNN3, DDX51, TSFM,
POLR2A, OSGIN2, C11orf68, ING5, SUGCT, CYP19A1, NPY1R, EMP1, THAP10, TRAF4, NARS2, TTC29, TRIM2, STXBP4, STAC3, SEC24D, KAT2A, CTXN2, PAXX, GTF3C4, TMEM168, ZMAT1, PPP2R5C, TRPV3, CRYZL1,
PIDD1, EPHX2, TMEM140, ZNF573, SGSM2, GPR6, SPATA22, GJA1, ATXN7, PCLO, ANKZF1, TNFRSF12A, ERGIC2, STX8, NPLOC4, CLTC, IKZF4, MARK1, BIRC6, RGS9BP, BCO2, VAX2, SLC7A10, MAGEA8, NBEAL1,
MT1X, AMMECR1L, FEM1C, SEMA3A, GUSB, DDX39A, PNMA8C, PCIF1, SMTN, CCN5, BEST2, MCM6, CEL, KCNA6, REM2, RAD51B, BRI3, STOML1, TMEM79, FNDC5, DYNLT4, MRPL10, ABHD6, PJA1, TWIST2,
GALNT16, ANXA6, CLEC17A, KDELR2, RET, GRIFIN, NUPR1, RAB15, CEP192, UQCC6, UBA2, HDX, SAR1A, DEPDC4, DOCK6, PRLHR, PTAR1, GGA1, SH2D4A, ZHX1, TMC5, DPAGT1, NLRP11, PPP1R12A, RUSC2,
DEFB1, TMEM150A, PPARD, NT5C3A, GPN1, KRT6A, PDIA6, RTP3, PPP4R3B, ACADS, STARD7, COG4, OARD1, PRRT1B, PLEKHB1, FAM153B, TMEM62, CD14, MASTL, TRAM2, PPP1R3D, ZGLP1, MAPK4, HBEGF, EIF4E2,
DECR1, CTSE, ITPK1, RPUSD3, GUK1, TTLL13, NAA16, UBXN1, IGF2, STN1, MELK, ITGA2, ZFAND6, GLS2, SRD5A3, ARAF, NKX6-2, MYH6, TMEM134, SAXO6, RANGAP1, BLVRB, KCNJ9, RHPN2, RPL30,
ZNF782, UNCX, CAPRIN2, TRIL, DCPH1, AP5M1, SPTLC1, PTGFRN, AFG2B, RORA, RPP21, MAP2K6, GNGT2, RFLNA, SCGN, INIP, SHOX2, SBK3, RMC1, AP3B2, RAB10, RNF8, HYDIN, PASD1, LETM2,
CEP89, RPS7, RNFT2, MED16, PLD2, ELP5, CAVIN2, PITX1, GNA11, CYP2B6, CCDC69, GABRE, GGT7, GPR39, LPIN2, MACC1, SELENOF, GFM1, CFAP298, LRRC28, FGF12, CCDC68, YPEL1, ADGRE3, CWC27,
RPEL1, SLC16A12, GLB1, CEACAM19, ZNF844, NACC1, TSPO, SMDT1, DFFB, CHRDL1, IMP4, KLHL40, XYLT2, CLIC2, ARL5B, PRKD3, HSPA5, PITHD1, NDUFV3, SERTM1, ETFDH, AIFM1, MAPK13, DYNLRB2, GNPDA1,
LCE3A, ENTPD5, SRSF9, CHEK2, FAM170B, APOBEC3B, DDN, RGS10, NSUN5, SELENBP1, TAF2, NDUFS3, ZMAT5, SLC14A1, ADGRA3, RUNDC3A, DLGAP5, MORN3, ORC2, NCOA2, TEKT3, THOC2, KLC1, JMY, ZNF627,
NUDT11, LHFPL7, FAM177A1, ZNF391, CDA, TTC17, PCMT1, CYP1B1, ATP10D, UCHL5, PSCA, SMCR8, GEMIN8, NOP10, TREX1, GFRA3, SLC35A5, MYD88, DYNC1LI1, RNF213, DHX35, SLC22A8, SERTAD4, IL12B, C3orf70,
NOL6, TATDN3, CHST4, CCDC25, PLPPR1, LRRC57, PCGF3, PHF8, ARHGAP19, SLC25A30, CDK18, HGS, ANKRD20A8P, SREBF2, HIGD2B, MTHFSD, COMMD9, VIPR2, DDRGK1, FAM43A, FUT5, RALGPS1, STRN, HPS3, CCAR2,
INMT-MINDY4, HDDC2, FAM13C, ARHGAP33, TOP2B, DBP, PIK3R2, FAR2, FAM114A1, KCNA5, PCGF5, RRAGA, SRSF7, SLC35D3, NDUFV1, VARS2, BARX2, FNDC1, YIPF5, FOSB, UGT1A5, TNNI3K, TTLL11, ZDHHC2, ST8SIA4,
TMEM116, MX2, BNC2, FBN3, CFAP184, BPIFB2, EIF4A2, MAN1C1, BAG5, SLC20A2, POU3F1, FBXO7, THRA, RPA2, GARRE1, LRP11, A1BG, NBEA, OGFOD3, ADAMTS3, GMPPB, TIMMDC1, TSPYL4, DMPK, NEIL3,
ARPP19, PIK3R6, LYSMD1, FBXO22, HVCN1, PNPT1, MAP3K10, PER3, KBTBD8, CETN1, TMEM132A, CAPS2, TMCO2, TMSB4X, SCLT1, SORCS1, FBRS, KIAA1217, ABCF1, STXBP5, ESPN, TIPE1, STK31, FLVCR2, MT2A,
PTCH1, ERICH3, PDCL, ALPK1, ALDOB, CELA3A, RAB3B, ZNF829, SLITRK3, FAAH2, DHX37, DHRSX, CLEC3B, EIF3H, KDM4A, SULT1A1, SATB2, MCF2L, PERM1, OTUD5, TIGD5, HSPBP1, CCL8, OPN3, ZNF135,
ZNRF2, MTSS1, RMDN3, COL14A1, EPB41, SCN7A, FRMD8, DKK3, PPP1R37, RPS5, ANKRD2, CAMK2A, ZC3H14, APOO, ZNF474, METTL23, MMACHC, PKMYT1, SLC35F1, WLS, MAN2B1, TMCO1, ATP6V1A, KCNH3, KAT7,
TIAM2, ZNF133, RAD23A, MC5R, AR, MRE11, EIF3G, ATP13A2, ANO7, SENP3-EIF4A1, ZNF417, TAOK1, ALG5, APOC2, OR10V1, RBM6, UBE2W, RRP1, SLC6A16, LIX1L, PTPN7, ZMYM1, SYPL2, ZNF791, DSG3,
IP6K2, MED29, PPDPFL, PIWIL3, MIER1, VAPA, ECHDC3, HSD3B7, TUB, SEH1L, ZNF816, TENT4A, SLC30A5, DDX28, AIRIM, ERI1, GPSM1, CIAO2B, INTS8, HARS1, DVL2, OLFML2B, NCBP2L, GPR173, PARP9,
DKK2, KLHL11, TEAD2, ZNF551, JOSD2, PIK3C3, HOXA3, OR2H1, KCNS1, TERF2IP, NDUFAF4, MRPL9, MYO1B, PLSCR1, G3BP2, CILK1, ADGRB1, ZNF746, ZSWIM7, AHSA2P, IGSF1, NADSYN1, ATP13A3, CPXM1, GOT2,
GABRQ, FADS2, SEMA7A, SCRT1, PEX39, MBTPS2, PDSS1, NFX1, SRXN1, PLA1A, ARL16, RAD18, USP36, SAYSD1, NCR3LG1, C3, MRFAP1, INA, SH3BGRL2, HPGD, FGF22, TLR5, KRT36, DOK7, DLGAP4,
EPPK1, TMEM175, TLE5, TMEM42, RASD1, STARD3NL, NPFF, KIF1A, TPGS1, ZZZ3, TCP11, NRP2, C3orf85, RIBC2, PXK, CARD8, CBX8, TASP1, HGFAC, CYP26A1, FBXO21, CHTOP, SLC36A2, BROX, USP5,
DKFZp434P228, HSPA6, CIMIP6, IPO8, DPYD, TSLIG3C, MUC17, RILPL2, WNT10B, SIRT3, RIPK1, RABAC1, ORAI3, RAB8B, COMTD1, MAP1A, NEURL2, MGLL, TXNDC11, KCNT2, CYB5R3, ATG101, POU2F3, ZKSCAN1, LONP2,
C6orf58, MTX2, TPST1, DNAJB5, C5orf34, RAB43, ISM2, MZT1, NPPA, ARHGEF16, CCM2L, FAM120C, IGSF23, MT1G, TAB3, RRP1B, CLK1, NCAPD2, HS3ST3B1, BLTP3A, KLK3, SEC63, UBN2, DNAJC30, TMLHE,
A4GALT, CD93, RMND5B, EFHB, PPL, PTPRO, HCN3, CHFR, WNT8A, PPP1R1A, USP38, EHF, ARHGEF11, ZNF76, CASP10, CBLL1, DYNC1LI2, PLS1, SLC25A28, HM13, CLMP, ZNF350, TUNAR, OSBPL6, BRWD3,
FBXL3, CCDC85A, OXNAD1, INPP1, ADGRV1, ADAM10, CERS4, GRIK1, CIBAR2, NALF1, EXD3, FBXO25, MINPP1, KBTBD6, KIF6, EXOC1L, CEP43, CTHRC1, CCDC170, TMEM234, GABPB2, DACH1, EIF3M, ST6GALNAC2, BKGD,
KCNH6, DEDD2, TBXAS1, OXLD1, ADCYAP1R1, PHF21A, PRKCG, PDLIM1, ATOH7, ZNF354A, FHL3, HOXB9, DNAJC16, LGR5, SCN3B, PNPLA5, SEC22C, CCDC120, SLC9A6, LINC03040, CTDSP1, EMX2, LIMS1, C1orf54, RFFL,
TTC27, SPATA32, USP6NL, TUBGCP4, ARID1A, STOML2, ATXN2, SLC67A1, ZNF623, KLHL23, POU4F1, ZNF740, TOMM40L, TNRC6A, SERPINA10, CAPN12, YTHDC1, LIPT1, TAS1R1, CDC50B, HLX, CRACR2A, DNAH11, TAF10, GRAP2,
PROX1, BRI3BP, DNAJB4, PGGT1B, XRCC5, FOXD3, TLR10, NDUFAF8, PDCD6, HINT3, NARF, NAA38, RXFP3, VPS52, CISD2, ASL, SP3, ZNF146, CGB2, CMC2, CLDN24, HACD4, EDEM3, SLC46A3, SAMD14,
ZNF19, TECPR1, DRD1, TDRD3, MXD1, RPP14, LRRIQ1, TRBV5-1, ATXN1L, FRMD4B, RPL15, MCOLN1, FGF10, AAMDC, APCDD1, SENP2, XPO1, POU3F3, POFUT3, NT5C1B, MYL6B, EIF1B, CCR3, EXOSC4, SLC25A22,
PCSK5, MMP2, CAMSAP2, PCNX3, TH, YBEY, RAG1, ARPC5, ANKRD13D, MSN, EPC2, LDB2, DHX34, C12orf56, C17orf107, CHPF2, MAGEA12, CTDNEP1, NFAT5, RELA, ZNF460, APBA3, PHKB, COX4I1, SLURP1,
NTPCR, PSMD4, DIP2A, AGTRAP, DRC9, PAFAH2, C2CD2, SLC27A4, ALG8, AMOTL2, GPD1, SMPD4, C12orf76, IL1R1, JAG2, LIAS, UBE2J2, SQSTM1, HYOU1, GINM1, CCNT1, H2BC4, PTTG1IP, B3GNT5, TIMM17A,
TRAPPC4, FUT9, RPL4, HPX, CXXC4, SMIM13, TMEM44, FMO1, SIX4, ANKHD1-EIF4EBP3, TRBV7-3, PTCHD4, CCNY, PIGR, SPON1, C1QTNF6, EIF2S3B, IL6ST, LSM4, BICD1, PTGIS, DNM3, LRTM1, ATP1B1, TSR1,
PRKACA, PARP8, NUBP1, SLFN13, LY6G6C, EHD3, RING1, CYGB, IKZF1, NHLRC1, MCM3AP, HOXC13, ZW10, GRPEL2, DPY30, ADIPOR2, CMTM3, NLGN1, SYNGAP1, BSPRY, ZYG11B, TMUB1, STT3A, LIME1, MAGEB2,
CD320, SEPTIN9, ZNF574, AKR1A1, ZSWIM8, SH3GL2, SYNJ2, CHAMP1, CAPN14, NIPSNAP1, FERMT1, ZNF646, CPPED1, ACSS2, UQCR11, CCT3, SNORC, ATG4A, TBXA2R, SMARCB1, METTL18, NFRKB, EPHB3, CD24, CARNS1,
HDHD2, SECTM1, EPS8L3, NUP155, NUP58, GDNF, DNAH8, YIF1A, SNAP47, HARBI1, DNASE1L2, TWNK, ENTPD1, FAM50B, MTCH2, GNPTAB, SP9, TRADD, MRPS18B, OR52R1, PEX1, SLC22A31, DCTD, PTGES2, RNF26,
USP1, PPP5D1P, SNCA, NR2E1, GDE1, LHX3, KRT8, PPY, CHRNA10, PPP1R1C, SNX15, UVSSA, BHLHE40, HIRA, DOCK3, SCN4B, ZNF121, PRSS50, KAZN, ANKRD34A, MOB1A, OR10H2, MAPRE3, LMNTD1, CDON,
NRSN1, RUVBL2, ENOSF1, CEP112, MGAT1, IGKV6D-41, GAREM2, MRPS34, ORMDL3, UBXN11, AKAP10, TET2, AREG, TMEM225B, IGLV1-40, MAP2, ZNF420, RLN1, SH3YL1, KCTD10, CLDND1, GBA1, ENPP6, GPX6, LEMD1,
LRRC58, NRSN2, SRSF3, CDC42BPA, EPC1, EMC9, GM2A, TRBJ1-1, RNF112, NCBP3, HMCES, RPAIN, KHDC1, CRISPLD1, KIF26B, ATP6V1C2, ARNT2, NKX3-2, DRAXIN, LONRF2, CTTNBP2, FBXW8, PRMT1, CSTF2T, DPP8,
LITAFD, KCNMA1, DPPA2, PIANP, ZNF468, NUDT4, POLD1, GET1, BAG3, COPZ2, FAM171A1, HAT1, LHPP, ARPIN-AP3S2, FBXW7, NCAPH2, NME3, FNDC3B, SLC16A13, ADH5, SNAPC1, ABL1, ZNF700, TLCD4-RWDD3, PHC2,
EFCC1, CDC25C, ANKRD46, GPD1L, EIF2B5, TRIM16, VEGFA, IL7R, ADCK2, CCND2, GSS, SLC39A9, SPC25, LUC7L, FBXL6, ITSN1, ASAP1, ATP7B, GALNT13, UNG, VGLL4, MYH14, CORO7, PRKDC, MEIG1,
NPEPL1, UIMC1, RPP38, RPS11, CTSH, ASF1B, BBOF1, TRAP1, MPIG6B, GPRC5A, FIMP1, ENKD1, OR14A16, KCNQ3, RNF150, ASIC3, CSHL1, TMEM92, VTI1B, PPT2, SLC22A6, TMED4, BCL2L14, FAM199X, IRS4,
STIL, TUBGCP6, TXNDC2, LRATD2, RPL28, PDE4B, PUS7L, SYTL4, DYNC1I1, GPKOW, CD82, CACNA1G, ERMARD, CRIPTO, RAB7A, COPG2, BEX2, ZNF322, FLI1, KLHL36, ZNF506, THNSL2, CCL15, CCDC39, SMYD3,
DEFB131B, FSTL5, SNRNP25, ZNF195, APPL1, TAB2, PARG, LRRIQ3, TBR1, RABGEF1, ENTREP1, STK10, GNS, BTBD7, GLRX5, ADAT2, KLF14, ZNF283, FHIP2B, FRMD7, RPL41, TNRC18, BAHCC1, LRCH3, NAB2,
ANGPTL1, CD81, ERP27, NOTUM, USP49, MRPL51, CLTCL1, MRPL32, SIPA1L1, MRPS14, CFAP161, PPID, ATP5MC3, DPM2, GPATCH3, RPL32, AIPL1, MARCKS, GAD2, SLC5A3, STX19, SETD2, ARGLU1, SHMT2, INTS11,
FARSA, MATN3, SSX3, TM2D1, CDC45, SMAD1, CACNA1C, SMIM30, OR2AT4, POU2F2, SPRYD7, PALM2AKAP2, PANK1, SMAD5, TEAD1, AGBL4, MACROH2A2, COQ10A, ZNF511, ACSL6, RFK, EPHA1, WDR74, PLAGL2, NHERF2,
NIPBL, CYTL1, JKAMP, SMG6, PRAC2, DNA2, LRRC40, AIG1, PROP1, GATA2, STIM1, ITPA, NR2F1, MAGEL2, GPS2, AP2B1, RBM8A, MAGEC1, SCX, NFATC2, SPEN, SLC6A8, OPA1, PYROXD2, RASSF8,
HSDL1, THOC7, GNA12, RUMY2, ANTKMT, CCDC148, XCL2, PPIB, PMM1, ISL2, ZNF813, HEXIM2, MPHOSPH6, LRRC34, COPS4, SPMIP5, RPE, TEFM, WT1, LAMTOR5, BRAP, PLA2G2F, ZNF274, RETSAT, TOMM70,
LAT2, GIMAP8, PACSIN3, PCID2, HIBCH, SLC41A3, ZNRF1, SFT2D1, BMP2, MTRFR, CLHC1, XIAP, FAM89B, OTUD6B, RBM3, DPP9, NAT14, LRRN1, RTEL1, CAV1, TRAPPC9, ZNF486, ATMIN, SLC20A1, UBE2D2,
B3GAT2, STOX2, ENHO, CHMP3, C7orf57, GDAP2, RTKN, PDE6D, SELENOK, SWI5, AUP1, FOXN3, TMEM26, ZNF230, NICN1, TAS1R3, EFHD2, RSKR, AKR1B15, CPSF4L, RSPH9, CEBPZOS, NRXN3, GRHL1, PARS2,
ADAMTSL3, ENSA, TICRR, KAT2B, PGBD4, RFPL2, MRPL24, RHEX, CIB2, RBM20, SGSH, CUL4A, ETV5, GTF2IRD1, RNF146, TIAL1, CXorf58, ANXA3, TRIM14, ANKMY1, PAFAH1B2, TMEM74, STEAP3, F7, MEA1,
SLIT3, SOX9, AKT1, ST3GAL2, NOB1, ZNF329, CEACAM18, RECK, STARD3, PKIB, KLRC1, WDR5, SHISA7, PRKAB1, CREBL2, GRAMD4, ERBB2, TGFB3, SAMD10, CCNP, GABRG3, VANGL2, SUPT7L, IGLV1-44, FKBP1A,
ZNF717, NCKAP5, FBLN2, NXN, TMTC1, MICAL2, CRYGN, HILPDA, PPAT, SYNE1, SPG7, HIPK2, KATNAL1, YTHDC2, CPZ, CDC42EP5, SLC5A6, HIBADH, AP3S2, FRS2, UTP4, RUNX2, MAP3K2, IDS, RPL36AL,
KIF20A, PPP4R2, SYF2, SLC25A1, NUP88, SOCS6, DCAF4, GULP1, NEK4, LHFPL2, ATP6V1E1, PIERCE2, PIP5K1B, SNCB, TULP3, CCNI2, ABCB9, ASB6, SPACA7, DPYSL3, GSTO2, CEP78, CRPPA, IHH, NDST3,
PCBP3, PHLDA2, SLC31A2, DIO3, CDH23, RPS3, SRGAP2C, CDKL5, POGLUT2, CA14, BARHL1, PGBD2, ANO2, GPATCH2L, NMT2, LINC03041, ERBB3, IL17RA, TBC1D1, TMPRSS11D, MAP3K1, RAB39A, KIF4B, PFAS, LIG3
